c3 deficiency
Homo sapiens, Harmonizome dataset DISEASES Text-mining Gene-Disease Association Evidence Scores

Xref MGI. (Human Disease Ontology, DOID_8354)

Set type: disease
Association: gene-disease associations from automated text-mining of biomedical literature
Measurement: association by text-mining

Genes (35):
- C3 (complement C3)
- MBNL3 (muscleblind like splicing regulator 3)
- CFP (complement factor properdin)
- BPIFA2 (BPI fold containing family A member 2)
- C5AR1 (complement C5a receptor 1)
- GZMH (granzyme H)
- C5AR2 (complement C5a receptor 2)
- CR1 (complement C3b/C4b receptor 1 (Knops blood group))
- C4B (complement C4B (Chido/Rodgers blood group))
- S100B (S100 calcium binding protein B)
- NFATC2 (nuclear factor of activated T cells 2)
- CFB (complement factor B)
- C2 (complement C2)
- CYS1 (cystin 1)
- IRAK4 (interleukin 1 receptor associated kinase 4)
- RAPGEF1 (Rap guanine nucleotide exchange factor 1)
- C3AR1 (complement C3a receptor 1)
- C1R (complement C1r)
- CR2 (complement C3d receptor 2)
- CFI (complement factor I)
- CFH (complement factor H)
- TNFRSF18 (TNF receptor superfamily member 18)
- ITGAE (integrin subunit alpha E)
- HSPG2 (heparan sulfate proteoglycan 2)
- CD46 (CD46 molecule)
- CD79A (CD79a molecule)
- NFATC3 (nuclear factor of activated T cells 3)
- CD19 (CD19 molecule)
- IL1B (interleukin 1 beta)
- CD4 (CD4 molecule)
- CD27 (CD27 molecule)
- PER1 (period circadian regulator 1)
- SELL (selectin L)
- GOT1 (glutamic-oxaloacetic transaminase 1)
- GOT2 (glutamic-oxaloacetic transaminase 2)
